Cxcl12
Mus musculus, miEAA, NPInter mature

microRNAs (2):
- mmu-miR-1894-3p
- mmu-miR-361-5p
